Organism: Macaca mulatta
Source: Gene Ontology annotations
Aspect: molecular function
Evidence codes: IEA electronic annotation

Genes annotated directly (1):
- ITGAV (integrin subunit alpha V): contributes to, IEA

Further genes annotated to more specific terms (12):
APCS, C1QBP, CALR, CD93, CFH, CFHR5, CRP, MASP2, MEGF10, PHB1, PTX3, VSIG4

GO term: opsonin binding
Binding to an opsonin, such as a complement component or antibody, deposited on the surface of a bacteria, virus, immune complex, or other particulate material.
Identifier: GO:0001846
Parent terms: is a protein binding
Child terms with annotated genes: complement component C1q complex binding (7); complement component C3b binding (4); complement component C4b binding (1)
